Organism: Homo sapiens
Source: Harmonizome dataset GO Biological Process Annotations
Set type: biological process
Association: gene-biological process associations from curated gene annotations
Measurement: association by literature curation

Genes (25):
FGB HMGB2 PARK7 SFRP2 SERPINE1 TNFAIP3 HMOX1 CFLAR GPX1 ICAM1 BRCA1 NOS3 PEA15 PSEN2 RAF1 SCRT2 FGG RNF34 FGA HGF ARHGEF2 TMBIM1 RFFL BMP5 DAPK1

Gene list: negative regulation of extrinsic apoptotic signaling pathway via death domain receptors
Any process that stops, prevents or reduces the frequency, rate or extent of extrinsic apoptotic signaling pathway via death domain receptors. (Gene Ontology, GO_1902042)
Link: http://amigo.geneontology.org/amigo/term/GO:1902042
